# cellular detoxification of cadmium ion

Organism: Schizosaccharomyces pombe
Source: Gene Ontology annotations
Aspect: biological process
Evidence codes: IBA biological aspect of ancestor; IMP mutant phenotype

Any process that reduces or removes the toxicity of cadmium cations in a cell. These include transport of cadmium cations away from sensitive areas and to compartments or complexes whose purpose is sequestration.

Genes annotated directly (6):
- gcs1 (glutamate-cysteine ligase Gcs1): involved in, IMP PMID:7608113
- pcs2 (phytochelatin synthetase): involved in, IMP PMID:10368185; IMP PMID:10369673; IMP PMID:19001374; IBA
- hmt2 (sulfide-quinone oxidoreductase): involved in, IMP PMID:10224084
- abc2 (ATP-binding cassette glutathione S-conjugate transporter Abc2): involved in, IMP PMID:20937798
- gsa1 (glutathione synthetase large and small subunit Gsa1): involved in, IMP PMID:10219997; IMP PMID:8914526
- hmt1 (vacuolar phytochelatin and glutathione S-conjugate ABC family transmembrane transporter Hmt1): involved in, IMP PMID:1396551; IMP PMID:19001374; IMP PMID:19054771; IMP PMID:20937798

Identifier: GO:0098849
Parent terms: is a detoxification of cadmium ion; is a cellular detoxification of metal ion; part of cellular response to cadmium ion
